# apical dendrite

Organism: Sus scrofa
Source: Gene Ontology annotations
Aspect: cellular component
Evidence codes: IEA electronic annotation

A dendrite that emerges near the apical pole of a neuron. In bipolar neurons, apical dendrites are located on the opposite side of the soma from the axon.

Genes annotated directly (1):
- MAP2 (microtubule associated protein 2): is active in, IEA

Genes annotated directly: located in, IEA (5):
CLU, NEURL1, OSBP2, SEZ6, SLC4A10

Identifier: GO:0097440
Parent terms: is a dendrite
